# tRNA (cytidine(4)/adenine(4)-2'-O-ribose)-methyltransferase activity

Organism: Bos taurus
Source: Gene Ontology annotations
Aspect: molecular function
Evidence codes: IEA electronic annotation

Catalysis of the reaction: cytidine(4) in tRNA + S-adenosyl-L-methionine = 2'-O-methylcytidine(4) in tRNA + S-adenosyl-L-homocysteine + H+. Acts on  cytidine(4) on tRNAPro and tRNAGly(GCC), and on adenosine(4) in tRNAHis.

Genes annotated directly (1):
- TRMT13 (tRNA methyltransferase 13 homolog): enables, IEA

Identifier: GO:0140386
Parent terms: is a tRNA (adenine) methyltransferase activity; is a tRNA (cytidine) methyltransferase activity
